Organism: Homo sapiens
Source: MSigDB 2026.2.Hs, GO biological process

Members (179):
A1CF, AARS1, ADAD1, ADAD2, ADAR, ADARB1, ADARB2, ADAT2, ADAT3, AICDA, AKT1, ALKBH1, ALKBH7, ALKBH8, ANKRD16, APOBEC1, APOBEC2, APOBEC3A, APOBEC3B, APOBEC3C, APOBEC3D, APOBEC3F, APOBEC3G, APOBEC3H, BCDIN3D,
BUD23, CDK5RAP1, CDKAL1, CTU1, CTU2, DALRD3, DIMT1, DKC1, DPH3, DTWD1, DTWD2, DUS1L, DUS2, DUS3L, DUS4L, ELP1, ELP2, ELP3, ELP4, ELP5, ELP6, EMG1, FASTKD2, FBL, FBLL1,
FDXACB1, FTSJ1, FTSJ3, GAR1, GON7, GTPBP3, HENMT1, HNRNPAB, HSD17B10, JMJD6, KTI12, LARP7, LCMT2, LSM10, LSM11, MEPCE, METTL1, METTL14, METTL15, METTL15P1, METTL16, METTL25B, METTL2A, METTL2B, METTL3,
METTL4, METTL5, METTL6, METTL8, MOCS3, MPST, MRM1, MRM2, MRM3, MTFMT, MTO1, NAF1, NAT10, NHP2, NOP10, NOP2, NOP56, NOP58, NSUN2, NSUN3, NSUN4, NSUN5, NSUN6, OSGEP, OSGEPL1,
PARN, PTCD1, PUS1, PUS10, PUS3, PUS7, PUS7L, PUSL1, QNG1, QTGAL, QTMAN, QTRT1, QTRT2, RAMAC, RAMACL, RBM15, RBM15B, RBM47, RNMT, RPUSD1, RPUSD2, RPUSD3, RPUSD4, SARS1, SEPSECS,
SLC35F2, SNRPB, SNRPD1, SNRPD2, SNRPD3, SNRPE, SNRPF, SNRPG, SNU13, SPOUT1, SSB, SYNCRIP, TARBP1, TFB1M, TFB2M, TGS1, THADA, THG1L, THUMPD1, THUMPD2, THUMPD3, TPRKB, TRDMT1, TRIT1, TRMO,
TRMT1, TRMT10A, TRMT10B, TRMT10C, TRMT11, TRMT112, TRMT13, TRMT1L, TRMT44, TRMT5, TRMT6, TRMT61A, TRMT61B, TRMT9B, TRMU, TRUB1, TRUB2, TSR3, TYW1, TYW1B, TYW2, TYW3, TYW5, URM1, WDR4,
WDR6, WTAP, YRDC, ZCCHC4

Gene list: GOBP_RNA_MODIFICATION
RNA modification
Exact source: GO:0009451
